# HSF5 (heat shock transcription factor 5)

Organism: Homo sapiens
Source: ChEA3 tissue library, prostate
Content: genes co-expressed with the factor in samples of this tissue

Co-expressed genes (300):
SSTR3, OOSP2, MAGEB1, PRND, TRPC5OS, DEFB123, DEFB119, CST9L, PRM2, FATE1, PRM1, SYCN, H2BC1, NR5A1, PHF24, DPEP1, H2AC1, NXF3, GATA4, EPPIN-WFDC6, TKTL1, CLEC12B, SERPINA5, TBX22, BOD1L2,
RTL9, DCAF8L2, TKTL2, TMEM229A, AKAP4, SNX33P1, DDX4, MMD2, RNF17, HSD17B3, APOA1, HDGFL1, SPATA8, KIAA1210, SMCP, SUSD3, DHH, WFDC6, DMRT1, DCAF12L1, ACTL7B, FAM236A, ZNRF4, ACE2, VSIG1,
CETN1, ACTL9, IRGC, SUPT20HL2, H3-4, H2BC2P, GATA5, TUBA3C, ILDR2, LLNLF-136C3.1, ACTRT2, INHA, H4C6, TCEAL6, TNP1, MBNL3, REEP1, C16orf82, PLXNC1, SOX3, H1-6, UTF1, WT1, DCAF4L2, LAMC3,
SLC52A3, NDRG4, MYO7A, C18orf63, CT47A1, CHST3, SOHLH1, RNASE1, MRO, GPRC5B, MAGEB16, PASD1, MAGEB3, LUZP4, ANKRD7, GLUD2, CDH23, CCDC42, CAND2, PTGDS, TMX4, WIPF3, CILP, KEL, ERBB4,
ACTL7A, TCEAL5, FBXO21, PRPS2, SPOCK2, FBLN2, CHODL, DCAF4L1, CT47A6, KCNH2, ISYNA1, ANHX, ZNF536, STAR, ZPBP, MAGEB4, SPO11, CHPF, PHF7, DCAF12L2, PIWIL2, GPC5, DPEP3, FBXO47, ZNF444P1,
ANKRD63, DAZL, ZNF711, NUDT10, ZNF516, TRIM71, ADAD1, RP5-862P8.2, AFF2, LELP1, LYZL6, SERPINF1, ENTHD1, JCAD, WNK3, KIF2B, LYZL1, REG3G, NR6A1, FAM133A, CSDC2, HCN4, TAF7L, ZBTB7C, CD300LG,
GAS7, GSC2, NPTX2, PLK5, CFAP46, CLDN11, PLCD1, GATM, CMTM2, AARD, CPNE5, PAK6, GSTA2, PLAAT5, CITED1, SYNE2, LL0XNC01-16G2.1, RP11-143H17.1, SORT1, KLHL15, SH3TC2, SLC30A3, TRPS1, AMH, KCNK13,
SLC7A4, MED15P4, SLC4A5, DLK1, GDF10, IGSF11, C19orf84, FRMPD1, KLHL4, AQP5, TOPAZ1, ARHGAP20, LRP8, MCF2, SCN9A, TCP11, PGK2, PSAPL1, NOVA2, PPP1R2C, PIWIL1, RP11-569D9.5, CYP26B1, MROH8, H2AC2P,
CYP11A1, TPST2, IGLL4P, CTSV, MARK2P17, ACSBG2, CT47B1, CLU, GOLGA8DP, EPPIN, SPACA1, ACRBP, RASSF2, SPMIP9, RP11-1212A22.1, PRR35, ENG, SLC45A4, SPATA31D1, EPHA4, CXorf51B, TEX14, AC126365.1, RP11-353J17.3, LAMA2,
DNAI2, CELSR2, DNAH10, TGM4, ESPN, BTNL3, CST3, GSTA1, MPC1L, DUSP15, SEMA6C, CTC-559E9.12, TMEM130, SPPL2C, NUDT11, OBSL1, LPIN2, SPAG6, ZNF541, AL050303.12, GARIN5B, PLP1, PTCH1, PSMA8, VWF,
PRR23A, ANKRD30BL, HELZ, POM121L12, TPD52L3, MTMR4, MAGEB2, ZNF280B, PRKACG, PWWP3B, NOTCH2, PKD1P5, SEPTIN6, GEMIN8P2, MAMLD1, CARMIL1, PHYHIP, GPR37, SOX30, GRIN2A, ST6GAL2, RBMXL3, CDH2, SEC14L1, CDC42EP4,
BBX, SLC27A6, PLPP7, CPAMD8, GATA6, F10, CCER1, TMEM229B, ABCB10P3, RBMXL2, DNAH3, SPATA31E1, ADGRL3, USP31, ZCCHC13, TANC2, ZNF280C, GARIN3, FSCB, SSR1P2, STK31, AKAP12, PROK1, CTC-559E9.9, IL3
